# phenylalanine

Organism: Homo sapiens
Source: DrugCentral

Targets (4):
- SLC7A5 (solute carrier family 7 member 5): pIC50 4.16; transporter
- XIAP (X-linked inhibitor of apoptosis): pIC50 4.1; unclassified
- GPR139 (G protein-coupled receptor 139): agonist; pIC50 4.51; gpcr
- ALPI (alkaline phosphatase, intestinal): pIC50 4; enzyme
